amyotrophic lateral sclerosis type 4
Homo sapiens, Alliance of Genome Resources disease annotations

An amyotrophic lateral sclerosis with juvenile onset that has material basis in mutation in the SETX gene on chromosome 9.

Identifier: DOID:0060196
Synonyms: ALS 4; ALS4; amyotrophic lateral sclerosis 4; dHMN with upper motor neuron signs; distal hereditary motor neuronopathy with pyramidal features; distal hereditary motor neuropathy with pyramidal features
Parent terms: is a Juvenile Amyotrophic Lateral Sclerosis
Evidence codes: IAGP association of genotype and phenotype; IEA electronic annotation

Associated genes (1):
- SETX (senataxin): implicated, IAGP | implicated via orthology, IEA based on SEN1 (Sce), Setx (Mmu)
